Kinase: CSNK1G2 (casein kinase 1 gamma 2)
Species: Homo sapiens
Database: KEA3, STRING.bind library
Content: physical partners from STRING

Interacting proteins (25):
- PRKACB (protein kinase cAMP-activated catalytic subunit beta)
- PRKACG (protein kinase cAMP-activated catalytic subunit gamma)
- AXIN1 (axin 1)
- GRK3 (G protein-coupled receptor kinase 3)
- RIOK2 (RIO kinase 2)
- APC (APC regulator of Wnt signaling pathway)
- AXIN2 (axin 2)
- GSK3B (glycogen synthase kinase 3 beta)
- GSK3A (glycogen synthase kinase 3 alpha)
- CEP135 (centrosomal protein 135)
- A1BG-AS1 (A1BG antisense RNA 1)
- CKAP5 (cytoskeleton associated protein 5)
- PPP4R1 (protein phosphatase 4 regulatory subunit 1)
- LTV1 (LTV1 ribosome biogenesis factor)
- TSR1 (TSR1 ribosome maturation factor)
- VRK2 (VRK serine/threonine kinase 2)
- PRKACA (protein kinase cAMP-activated catalytic subunit alpha)
- RPS25 (ribosomal protein S25)
- PCM1 (pericentriolar material 1)
- CRY1 (cryptochrome circadian regulator 1)
- RPS8 (ribosomal protein S8)
- ANKLE2 (ankyrin repeat and LEM domain containing 2)
- VRK3 (VRK serine/threonine kinase 3)
- CRY2 (cryptochrome circadian regulator 2)
- GRK2 (G protein-coupled receptor kinase 2)
